Organism: Dictyostelium discoideum
Source: Gene Ontology annotations
Aspect: biological process
Evidence codes: IBA biological aspect of ancestor

Genes annotated directly (1):
- DDB_G0279223 (OB fold-containing protein, nucleic acid binding): involved in, IBA

Further genes annotated to more specific terms (2):
- rad9 (component of 9-1-1 complex)
- xrcc4 (hypothetical protein)

GO term: response to ionizing radiation
Any process that results in a change in state or activity of a cell or an organism (in terms of movement, secretion, enzyme production, gene expression, etc.) as a result of a ionizing radiation stimulus. Ionizing radiation is radiation with sufficient energy to remove electrons from atoms and may arise from spontaneous decay of unstable isotopes, resulting in alpha and beta particles and gamma rays. Ionizing radiation also includes X-rays.
Identifier: GO:0010212
Synonyms: response to ionising radiation; response to ionizing radiation stimulus
Parent terms: is a response to radiation
Child terms with annotated genes: response to X-ray (1); cellular response to ionizing radiation (1)
